# mitochondrial protein catabolic process

Organism: Homo sapiens
Source: miEAA, miRPathDB GO Biological process mature

microRNAs (1):
- hsa-miR-221-3p
